LRIT1 (Homo sapiens): relations recorded in MSigDB transcription factor motif sets

LRIT1 has its expression controlled by CRX; FOXF2; PITX2.